# growth in exponential phase: decreased rate (resveratrol)

Organism: Saccharomyces cerevisiae S288C
Source: Saccharomyces Genome Database phenotype annotations

Genes whose perturbation gives this phenotype (1):
- CTT1 (catalase T): null, classical genetics, glucose (5%) | glutathione (100μM), reduction in exponential growth rate in cells grown in 5% glucose and treated with 100 μM resveratro PMID:34693568

Parent terms: is a growth in exponential phase: decreased rate
